GO term: positive regulation of stem cell proliferation
Species: Homo sapiens
Database: Gene Ontology annotations
Description: Any process that activates or increases the frequency, rate or extent of stem cell proliferation.
Identifier: GO:2000648
Parent terms: is a positive regulation of cell population proliferation; is a regulation of stem cell proliferation
Regulates: positively regulates stem cell proliferation
Child terms with annotated genes: positive regulation of hematopoietic stem cell proliferation (3); positive regulation of mesenchymal stem cell proliferation (8)
Aspect: biological process
Evidence codes: IDA direct assay; IEA electronic annotation; IMP mutant phenotype; ISS sequence or structural similarity

Genes annotated directly (10):
- MIR93 (microRNA 93): acts upstream of, IMP (occurs in mesenchymal stem cell of femoral bone marrow) PMID:28797104
- HNRNPU (heterogeneous nuclear ribonucleoprotein U): involved in, ISS; IEA
- KDM1A (lysine demethylase 1A): involved in, ISS; IEA
- NANOG (Nanog homeobox): involved in, IMP PMID:16501172
- HMGA2 (high mobility group AT-hook 2): involved in, IMP PMID:17624332; IDA PMID:21484705
- PTPRC (protein tyrosine phosphatase receptor type C): involved in, IMP PMID:21911094
- GJA1 (gap junction protein alpha 1): involved in, IMP (occurs in embryonic stem cell) PMID:30599359
- EPCAM (epithelial cell adhesion molecule): involved in, IMP PMID:19785009
- SOX11 (SRY-box transcription factor 11): involved in, IMP PMID:20626275
- TERT (telomerase reverse transcriptase): involved in, ISS (occurs in stem cell of epidermis); IEA

Genes annotated directly: involved in, IEA (10):
MIR320A, MIR320B1, MIR320B2, MIR320C1, MIR320C2, MIR320D1, MIR320D2, MIR320E, NR2E1, SIRT6

Complexes and other annotated entities (8):
- HSALNT0248966: involved in, IEA
- Hsa-Mir-320-P2b_pre stem-loop: involved in, IEA
- Hsa-Mir-320-P3_pre stem-loop: involved in, IEA
- HSALNT0177094: involved in, IEA
- Hsa-Mir-320-P1_pre stem-loop: involved in, IEA
- Hsa-Mir-320-P4_pre stem-loop: involved in, IEA
- Hsa-Mir-320-P2a_pre stem-loop: involved in, IEA
- novel transcript: involved in, IEA

Further genes annotated to more specific terms (11):
CCNE1, CITED1, FERMT2, KAT7, LTBP3, N4BP2L2, PRNP, TGFB1, TGFBR1, THPO, VEGFC
